# pulmonary sarcoidosis

Organism: Mus musculus
Source: Rat Genome Database disease ontology annotations
Evidence codes: IMP mutant phenotype; ISO sequence orthology

A sarcoidosis that is characterized by noncaseating granulomatous infiltration of the lungs and supporting lymph nodes, bilateral hilar adenopathy, and pulmonary issues, has symptom shortness of breath, fatigue, wheezing, and chronic cough, and develops_from a type IV hypersensitivity reaction.

Genes annotated directly (42):
- Abo (ABO, alpha 1-3-N-acetylgalactosaminyltransferase and alpha 1-3-galactosyltransferase): severity, ISO PMID:9036208
- Ada (adenosine deaminase): ISO PMID:10410539
- Bdnf (brain derived neurotrophic factor): ISO PMID:16315781
- C3 (complement component 3): ISO PMID:18069416
- Ccl19 (C-C motif chemokine ligand 19): ISO PMID:12626344
- Ccl5 (C-C motif chemokine ligand 5): ISO PMID:10384061
- Ccr5 (C-C motif chemokine receptor 5): ISO PMID:19679608 | disease progression, ISO PMID:11790661
- Ccr7 (C-C motif chemokine receptor 7): ISO PMID:12626344
- Cftr (CF transmembrane conductance regulator): ISO PMID:20722470
- Chi3l1 (chitinase 3 like 1): ISO PMID:15763444
- Crp (C-reactive protein, pentraxin-related): severity, ISO PMID:21086905
- Cxcl10 (C-X-C motif chemokine ligand 10): ISO PMID:17550373; ISO PMID:9834133
- Cxcl11 (chemokine (C-X-C motif) ligand 11): ISO PMID:17550373
- Cxcl5 (C-X-C motif chemokine ligand 5): disease progression, ISO PMID:17052298
- Cxcl9 (C-X-C motif chemokine ligand 9): ISO PMID:17550373
- Cxcr3 (C-X-C motif chemokine receptor 3): ISO PMID:9834133
- Defb1 (defensin beta 1): ISO PMID:17000097
- Defb3 (defensin beta 3): ISO PMID:17000097
- Defb4 (defensin beta 4): ISO PMID:17000097
- Egr1 (early growth response 1): ISO PMID:16933469
- Gc (vitamin D binding protein): ISO PMID:27566455
- H2-Eb1 (histocompatibility 2, class II antigen E beta): severity, ISO PMID:15881283 | susceptibility, ISO PMID:15881283
- Hmox1 (heme oxygenase 1): ISO PMID:19453654
- Il15 (interleukin 15): ISO PMID:11742275
- Il18 (interleukin 18): ISO PMID:11174201; ISO PMID:16734560
- Il18r1 (interleukin 18 receptor 1): severity, ISO PMID:14641797
- Il1rn (interleukin 1 receptor antagonist): ISO PMID:8239179
- Lta (lymphotoxin A): susceptibility, ISO PMID:15713215
- Muc1 (mucin 1, transmembrane): ISO PMID:14665489
- Ngf (nerve growth factor): ISO PMID:16315781; ISO PMID:21059230
- Nod2 (nucleotide-binding oligomerization domain containing 2): disease progression, ISO PMID:19679608
- Nos2 (nitric oxide synthase 2, inducible): ISO PMID:11789718
- Nr3c1 (nuclear receptor subfamily 3, group C, member 1): ISO PMID:2255800
- Ntf3 (neurotrophin 3): ISO PMID:16315781 | disease progression, ISO PMID:21059230
- Ntrk1 (neurotrophic tyrosine kinase, receptor, type 1): ISO PMID:16315781
- Sftpa1 (surfactant associated protein A1): ISO PMID:10543276
- Tgfb1 (transforming growth factor, beta 1): severity, ISO PMID:17785866
- Tlr2 (toll-like receptor 2): IMP PMID:23668840; ISO PMID:20813038 | treatment, ISO PMID:22878868
- Tnc (tenascin C): ISO PMID:9780295
- Tnf (tumor necrosis factor): ISO PMID:15653992; ISO PMID:20070603
- Tnfrsf1b (tumor necrosis factor receptor superfamily, member 1b): ISO PMID:21508170
- Vip (vasoactive intestinal polypeptide): ISO PMID:20442436

Shown not to apply (1):
- Cyba (cytochrome b-245, alpha polypeptide): no association, ISO PMID:16608528

Identifier: DOID:13406
Synonyms: lung sarcoidosis
Parent terms: is a sarcoidosis; is a interstitial lung disease
